microRNA set: NONHSAG042664
Species: Homo sapiens
Database: miEAA, NPInter mature

microRNAs (1):
hsa-miR-187-3p
